GFI1 (growth factor independent 1 transcriptional repressor)
Homo sapiens, ChEA3 tissue library, all tissues

Content: genes co-expressed with the factor in samples of this tissue

Co-expressed genes (300):
RAB44, GOLGA8N, SPN, MPO, EMB, CLEC11A, GBP3, MTCO1P19, PPP6R1, GRK2, FUT4, IKZF1, PARVG, TRAJ23, KCNAB2, MYB, NUP210, PTPN7, MYO1G, NCKAP1L, CD96, LCP2, NRROS, P2RY8, DOCK2,
SH2D1A, NXF3, PIK3CG, HMGN2P23, RFLNB, TSPOAP1, CEBPA, BAHCC1, NUTF2P2, CLIC3, ENSAP2, ARHGAP4, RP11-488L18.4, ENPP7, IL16, RP3-509I19.1, TRPM2, CORO1A, P2RY2, HSH2D, GOLGA8J, SIGLEC12, ARHGAP30, IL17RA, ITGAL,
INPP5D, PTPN22, PSD4, RP11-108O10.8, MACROH2A1, AC092835.2, PRSS57, ATP2A3, UNC13D, KLF13, ARRDC5, TRBJ2-2, SMCR8, TRBV20OR9-2, FNBP1, PTPN6, PRR23D2, FAM78A, CCDC88B, SH3BP1, RNASE2, AKNA, PTK2B, TPP2, LRRC8C,
HMGN2P39, IRAK3, RASAL3, GMFG, CARD17P, TRGC2, LAIR1, DEF6, LTB4R, IL2RG, FLT3, CHST11, NCF4, PIK3CD, ARHGAP45, BPI, ARHGDIB, HMGN2P27, GNA15, TMC8, ARHGEF6, DIAPH1, CALR, CSK, U2AF2,
DOCK8, MAN2B1, CEBPE, GRAMD4, EMP3, DHODH, RUNX3, RP11-440E5.1, AK2, DGKZ, FMNL1, IL21, MLKL, STK4, CARMIL2, RNASE3, GRK6, RUNX1, RAC2, PRAM1, PLCB2, LTF, MAPKAPK3, HCLS1, ARHGEF2,
RASSF5, MSN, YWHAZP3, LCP1, ANKRD13D, DENND3, CPT1A, LRCH4, CD3E, ARMH1, PHF11, MEF2D, NFATC1, LYST, MTA2, ITGA4, SLC17A9, PRTN3, FES, TTC7A, RP11-1259L22.2, TYK2, FAM107B, TPT1, SUN2,
CTSG, CD3D, KRT8P47, BTK, ARHGEF1, SRGN, AP5B1, LTB4R2, GOLGA8Q, CCDC88C, REXO1, APBB1IP, LMO2, SLC38A10, RCSD1, RANP6, DENND1C, CACNA2D4, POLE, ADGRE5, DOK3, WIPF1, TACC3, HMGN2P31, NLRC5,
RPS6KA1, LIG1, TMC6, TIFAB, PHF19, FERMT3, STARD5, RP11-366M4.15, MAFIP, AHRR, SEPTIN6, ATP8B4, PTX4, STAT5A, SMG1P5, RETN, WAS, ACIN1, FUT7, PTBP3, TRAPPC10, MAP4K1, SEMA4D, SF1, PRKCH,
CAMP, PLPPR3, STAT5B, RPS20P1, LPXN, AKAP17A, GMIP, KIAA0930, NOP14, TRBC1, MAZ, RPL34P21, ESYT2, MOB3A, CYTH1, STING1, CLASRP, RNF166, NOP53, SIRPG, INCENP, ATP13A1, RASGRP2, THEM5, NPIPB3,
HNRNPUL1, ANXA2R, BCL2, RELT, ELF1, RIN3, YRDC, SYNE3, CD52, ARV1, NBEAL2, RP11-829H16.2, POLD1, DCAF15, DUSP5, RP11-112N19.2, RHOG, PKN1, DEFA1, C11orf21, LYL1, RP11-6B6.3, CTB-133G6.1, MS4A3, MYO9B,
HRH2, PLPP6, CCND3, CDKN2C, ADPGK, PGLYRP1, SH3KBP1, TRABD, TRGV2, TRBVB, ACAP1, CORO7, ELANE, PARP16, ELF4, CCR2, MAN2A2, KDM2A, SLC75A1, CYTIP, DUSP2, MAPK14, DNM2, ITK, PTPRC,
FLI1, NLRC3, PPP1R18, RILPL2, DUX4L50, MAP2K7, TBC1D2B, TRBV7-8, SIPA1, AZU1, MBD2, TOP1MT, TMEM71, VAV1, MRTFA, MBNL1, PRMT2IP, RP11-436H11.1, MYO18A, DOCK11, CRTC2, RAVER1, MMP8, MCM2, P2RX1
